CDC27
Homo sapiens, Harmonizome dataset NURSA Protein-Protein Interactions

cell division cycle 27. The protein encoded by this gene shares strong similarity with Saccharomyces cerevisiae protein Cdc27, and the gene product of Schizosaccharomyces pombe nuc 2. This protein is a component of the anaphase-promoting complex (APC), which is composed of eight protein subunits and is highly conserved in eukaryotic cells. This complex catalyzes the formation of cyclin B-ubiquitin conjugate, which is responsible for the ubiquitin-mediated proteolysis of B-type cyclins. The protein encoded by this gene and three other members of the APC complex contain tetratricopeptide (TPR) repeats, which are important for protein-protein interactions. This protein was shown to interact with mitotic checkpoint proteins including Mad2, p55CDC and BUBR1, and it may thus be involved in controlling the timing of mitosis. Alternative splicing of this gene results in multiple transcript variants. Related pseudogenes have been identified on chromosomes 2, 22 and Y. [provided by RefSeq, May 2014] (NCBI Entrez Gene Database, 996)

Link: http://www.ncbi.nlm.nih.gov/gene/996
Set type: interacting protein
Association: protein-protein associations by co-occurrence of proteins in complexes recovered using IP-MS
Measurement: protein complex by immuno-precipitation followed by mass spectrometry

Genes (9):
- ANAPC7 (anaphase promoting complex subunit 7)
- CDC23 (cell division cycle 23)
- ANAPC5 (anaphase promoting complex subunit 5)
- CDC16 (cell division cycle 16)
- ANAPC1 (anaphase promoting complex subunit 1)
- ANAPC2 (anaphase promoting complex subunit 2)
- ANAPC4 (anaphase promoting complex subunit 4)
- ASH2L (ASH2 like, histone lysine methyltransferase complex subunit)
- RBBP5 (RB binding protein 5, histone lysine methyltransferase complex subunit)
